skeletal muscle satellite cell differentiation
Rattus norvegicus, Gene Ontology annotations

The process in which a relatively unspecialized cell acquires specialized features of a satellite cell.

Identifier: GO:0014816
Parent terms: is a skeletal muscle cell differentiation
Child terms with annotated genes: skeletal muscle satellite cell commitment (1)
Aspect: biological process
Evidence codes: IEA electronic annotation; ISO sequence orthology

Genes annotated directly (8):
- Cdon (cell adhesion associated, oncogene regulated): acts upstream of or within, ISO
- Klf5 (KLF transcription factor 5): acts upstream of or within, ISO
- Megf10 (multiple EGF-like domains 10): involved in, IEA; ISO
- Mstn (myostatin): involved in, IEA; ISO
- Mylk2 (myosin light chain kinase 2): involved in, ISO
- Nfix (nuclear factor I X): involved in, ISO
- Pax7 (paired box 7): involved in, IEA; ISO
- Selenon (selenoprotein N): acts upstream of or within, ISO
